Organism: Mus musculus
Source: Gene Ontology annotations
Aspect: cellular component
Evidence codes: IBA biological aspect of ancestor; IDA direct assay

Genes annotated directly (1):
- Tcf7l2 (transcription factor 7 like 2, T cell specific, HMG box): part of, IDA PMID:9488439; IBA

Further genes annotated to more specific terms (3):
- Jup (junction plakoglobin)
- Ctnnb1 (catenin beta 1)
- Tcf4 (transcription factor 4)

GO term: catenin-TCF7L2 complex
A protein complex that contains a catenin and TCF7L2 (TCF4), binds to the TCF DNA motif within a promoter element, and is involved in the regulation of WNT target gene transcription.
Identifier: GO:0071664
Synonyms: catenin-TCF4 complex
Parent terms: is a nuclear protein-containing complex
Child terms with annotated genes: beta-catenin-TCF7L2 complex (3); gamma-catenin-TCF7L2 complex (1)
